neurodevelopmental disorder with cerebellar atrophy and motor dysfunction
Homo sapiens, Rat Genome Database disease ontology annotations

An autosomal recessive intellectual developmental disorder characterized by cerebellar atrophy and global developmental delay with cognitive impairment, speech delay, and prominent motor abnormalities including axial hypotonia, gait ataxia, and appendicular spasticity that has material basis in homozygous or compound heterozygous mutation in the GEMIN5 gene on chromosome 5q33.2.

Identifier: DOID:0070443
Synonyms: GEMIN5-RELATED NEURODEVELOPMENTAL DISORDER; NEDCAM
Parent terms: is a autosomal recessive intellectual developmental disorder; is a primary cerebellar degeneration
Evidence codes: IAGP association of genotype and phenotype

Genes annotated directly (1):
- GEMIN5 (gem nuclear organelle associated protein 5): IAGP from ClinVar; IAGP from OMIM; IAGP from ClinVar PMID:23892092; 2 more
